microRNA set: histone methyltransferase activity (H3-K9 specific)
Species: Homo sapiens
Database: miEAA, miRPathDB GO Molecular function mature

microRNAs (2):
- hsa-miR-615-3p
- hsa-miR-96-5p
